# embryonic/larval frontal nerve

Organism: Drosophila melanogaster
Source: Alliance of Genome Resources curated wild-type expression

Unpaired larval nerve that travels in the median cleft between the dorsal pharyngeal muscles (Campos-Ortega and Hartenstein, 1997). Fine fibers from this nerve innervate these muscles (Schoofs et al., 2010). It is connected to the frontal ganglion (frontal nerve junction) (Schoofs et al., 2010).

Genes expressed here (1):
- Gsc (Goosecoid): (embryonic stage 17, in situ reporter) PMID:26053861

Identifier: FBbt:00002630
Synonyms: FN; FrN
Parent terms: is a frontal nerve
